# SREBP-SCAP-Insig complex

Organism: Gallus gallus
Source: Gene Ontology annotations
Aspect: cellular component
Evidence codes: IBA biological aspect of ancestor; IEA electronic annotation

A protein complex formed by the association of sterol regulatory element binding protein (SREBP), SREBP-cleavage-activating protein (SCAP), and an Insig protein (Insig-1 or Insig-2) in the ER membrane.

Genes annotated directly (3):
- INSIG2 (insulin induced gene 2): part of, IBA; IEA
- SREBF2 (sterol regulatory element binding transcription factor 2): part of, IEA
- INSIG1 (insulin induced gene 1): part of, IBA; IEA

Identifier: GO:0032937
Parent terms: is a membrane protein complex; is a endoplasmic reticulum protein-containing complex; part of endoplasmic reticulum membrane
